Set: RAP2C-AS1
Species: Homo sapiens
Database: Enrichr library lncHUB lncRNA Co-Expression
Set type: genes whose expression correlates most with the named gene across public RNA-seq samples
Resource: https://amp.pharm.mssm.edu/lnchub/

Genes (100):
AFF4, AKAP11, ANKRD12, APOOL, APPL1, ARID4A, ASB14, ASH1L, ASXL2, ATRX, ATXN1, BBX, BDP1, BICRAL, BLTP1, BLTP3B, BOD1L1, BRD10, C21orf140, CAPN7, CARF, CCSER2, CEP350, CHD9, CHM,
CLOCK, CNOT4, CPLANE1, CREB1, DNAJB14, DNAJC24, DNAJC27, DPP8, ERCC4, ERCC6L2, FAM13B, FER, FKTN, FNIP1, FPGT-TNNI3K, GAPVD1, HCFC2, HERC1, HIPK3, KATNAL1, KIAA1143, KLHL28, KMT2C, KMT2E, LATS1,
LNPEP, LOC102723451, MARF1, MBD5, MECP2, MED13L, MON2, NF1, OSBPL8, PCNX1, PIK3C2A, PKD2L2, POLK, PTCD2, PURA, RAP2C, RAPGEF6, RLIM, RNF111, RNF38, SBF2, SHPRH, SON, SOS2, STAG2,
STX17, TAF1L, TAOK1, TASOR, TBC1D5, TBCK, TOGARAM1, TOR1AIP1, TRAPPC11, TRIP11, UBR1, USF3, VEZF1, VPS13B, ZC3H6, ZFP91-CNTF, ZNF37A, ZNF41, ZNF449, ZNF510, ZNF573, ZNF619, ZNF800, ZNF81, ZXDA
